microRNA set: negative regulation by host of viral exo-alpha-sialidase activity (GO:0044869)
Species: Mus musculus
Database: miEAA, GO Annotations indirect mature

microRNAs (1):
mmu-miR-224-5p
